CHEMBL1782957
Homo sapiens, Probes & Drugs

Targets (6):
- CA1 (carbonic anhydrase 1): biochemical pActivity 5.4
- CA12 (carbonic anhydrase 12): biochemical pActivity 5.37
- CA2 (carbonic anhydrase 2): biochemical pActivity 5.64
- CA9 (carbonic anhydrase 9): biochemical pActivity 5.22
- ESR1 (estrogen receptor 1): cellular pActivity 9.24
- ESR2 (estrogen receptor 2): biochemical pActivity 9.42; cellular pActivity 9.64
